peroxisomal importomer complex
Gallus gallus, Gene Ontology annotations

A protein complex responsible for transporting proteins into the peroxisomal matrix. An example of this complex is Pex14 found in S. cerevisae which has 9 core components and 12 transient interaction partners.

Identifier: GO:1990429
Synonyms: peroxisomal import pore; peroxisomal protein import machinery
Parent terms: is a transporter complex
Aspect: cellular component
Evidence codes: IBA biological aspect of ancestor; IEA electronic annotation

Genes annotated directly (2):
- PEX13 (peroxisomal biogenesis factor 13): part of, IBA; IEA
- PEX14 (peroxisomal biogenesis factor 14): part of, IBA; IEA
